Organism: Rattus norvegicus
Source: Rat Genome Database disease ontology annotations
Evidence codes: ISO sequence orthology

Genes annotated directly (1):
- Dock7 (dedicator of cytokinesis 7): ISO from OMIM; ISO from ClinVar PMID:16199547

Disease: developmental and epileptic encephalopathy 23
A developmental and epileptic encephalopathy characterized by onset in the first months of life of intractable seizures, severely impaired psychomotor development with poor or absent speech, cortical blindness, and dysmorphic facial features that has material basis in homozygous or compound heterozygous mutation in the DOCK7 gene on chromosome 1p31.
Identifier: DOID:0080415
Synonyms: DEE23; early infantile epileptic encephalopathy 23; early-onset epileptic encephalopathy-cortical blindness-intellectual disability-facial dysmorphism syndrome; EIEE23; epilepsy-cortical blindness-intellectual disability-facial dysmorphism syndrome
Parent terms: is a early infantile epileptic encephalopathy; is a autosomal recessive disease; is a developmental and epileptic encephalopathy
